complementation
Homo sapiens, Harmonizome dataset GeneRIF Biological Term Annotations

Set type: biological term
Association: gene-biological term associations from literature-supported statements describing functions of genes
Measurement: association by literature curation

Genes (58):
- ERCC2 (ERCC excision repair 2, TFIIH core complex helicase subunit)
- JAK2 (Janus kinase 2)
- BAK1 (BCL2 antagonist/killer 1)
- SOX2 (SRY-box transcription factor 2)
- XPC (XPC complex subunit, DNA damage recognition and repair factor)
- MMS19 (MMS19 cytosolic iron-sulfur assembly component)
- CEBPD (CCAAT enhancer binding protein delta)
- ICAM1 (intercellular adhesion molecule 1)
- RAMP3 (receptor activity modifying protein 3)
- CETN2 (centrin 2)
- ORC6 (origin recognition complex subunit 6)
- MAPT (microtubule associated protein tau)
- FANCB (FA complementation group B)
- SLC16A2 (solute carrier family 16 member 2)
- ANTXR1 (ANTXR cell adhesion molecule 1)
- FANCL (FA complementation group L)
- MMUT (methylmalonyl-CoA mutase)
- XPO1 (exportin 1)
- PEX6 (peroxisomal biogenesis factor 6)
- EIF2AK2 (eukaryotic translation initiation factor 2 alpha kinase 2)
- LMNA (lamin A/C)
- TMEM70 (transmembrane protein 70)
- UXS1 (UDP-glucuronate decarboxylase 1)
- MMAA (metabolism of cobalamin associated A)
- IMMTP1 (inner membrane mitochondrial protein pseudogene 1)
- VIM (vimentin)
- PEX14 (peroxisomal biogenesis factor 14)
- MKI67 (marker of proliferation Ki-67)
- ERCC4 (ERCC excision repair 4, endonuclease catalytic subunit)
- EEF1A1 (eukaryotic translation elongation factor 1 alpha 1)
- MBTPS1 (membrane bound transcription factor peptidase, site 1)
- CEBPB (CCAAT enhancer binding protein beta)
- NDUFA1 (NADH:ubiquinone oxidoreductase subunit A1)
- RFX5 (regulatory factor X5)
- NAT1 (N-acetyltransferase 1)
- MFN2 (mitofusin 2)
- IFNA1 (interferon alpha 1)
- MMAB (metabolism of cobalamin associated B)
- BAX (BCL2 associated X, apoptosis regulator)
- WAS (WASP actin nucleation promoting factor)
- PEX1 (peroxisomal biogenesis factor 1)
- TOPBP1 (DNA topoisomerase II binding protein 1)
- FANCA (FA complementation group A)
- MIR503 (microRNA 503)
- APP (amyloid beta precursor protein)
- APOBEC3A (apolipoprotein B mRNA editing enzyme catalytic subunit 3A)
- ATR (ATR checkpoint kinase)
- BCL2 (BCL2 apoptosis regulator)
- TLR8 (toll like receptor 8)
- POU5F1 (POU class 5 homeobox 1)
- FANCD2 (FA complementation group D2)
- FEN1 (flap structure-specific endonuclease 1)
- TNF (tumor necrosis factor)
- ASL (argininosuccinate lyase)
- ALS2 (alsin Rho guanine nucleotide exchange factor ALS2)
- ERCC8 (ERCC excision repair 8, CSA ubiquitin ligase complex subunit)
- USP6 (ubiquitin specific peptidase 6)
- APOBEC1 (apolipoprotein B mRNA editing enzyme catalytic subunit 1)
